# PMC9894241-pnas.2211429119.sd05.xlsx-G1 REST-Dataset S5 Differentially Expressed Genes In G1-G8 REST

Organism: Homo sapiens
Source: Enrichr library Rummagene transcription factors
Set type: gene sets mined from supplementary tables of open-access papers
Resource: https://rummagene.com/

Genes (1758):
CNRIP1, TUBB4B, SPAG16, WDR49, GALR3, SH2D4A, H2AC8, LILRA2, PLAU, PTPRD, EMILIN1, TMEM184B, HOXB3, ZNF704, SMO, DEFA5, OAS1, RMDN2, SPON1, KLHDC7B, LRP2, CD1D, SECTM1, MYT1L, CACNB3,
TLR5, PRDX4, FST, ST14, CYP4F11, PDK4, LPAR4, VIPR2, ALDH1L2, TFCP2L1, TMEM52, PGGHG, FBLN1, NLGN1, TPM2, TENT5C, SLC7A10, RASL10A, ABCA1, NRIP3, SCN9A, SACK1H, MAST4, HLA-DMB, RTL1,
ORM2, TLE1, C1QTNF4, CD84, H2BC6, LOXHD1, APOC2, MANSC1, ITGB5, CHPF, ZNF208, MAEL, NEK10, IGSF6, MRGPRF, TMEM163, TMEM51, GSG1, CDC42EP3, CYP2U1, NRXN2, CELSR1, SLC22A16, GNG11, LGSN,
ALOX5, GRB10, OLIG2, TMEM268, GJA3, SLC75A1, PTPRO, IFI27L1, LARP1B, HESX1, PDIA6, PCDHGA10, RANBP17, VEPH1, LILRA1, S100A16, NPR3, ZC3H12A, BEST2, B3GNT7, NKD2, DAB2, SPRY1, CCDC149, FOLR2,
AFF2, CIITA, ARSA, VCL, ELOVL3, FZD7, SCX, HSP90B1, VLDLR, GRTP1, LPO, IFI27L2, P2RY2, TRPM6, CELA1, ACSM3, HOXA2, DPY19L2P2, ATF3, OCIAD2, RAB31, F2R, TMEM125, MMP14, IGF1R,
TESC, UROC1, RNF213, SYDE1, TNFRSF4, PXN, DAPK1, FKBP9, GDPD1, IRX5, SAMD11, COX15, CRELD2, PPM1L, TMPRSS9, BEX1, OCLN, LGALSL, INTU, SLC7A7, KLHL13, MUC5B, MT1X, NAB2, GALNS,
ZNF506, FPR2, PTPRG, HOXB5, PRICKLE1, KRT8, PSG1, H2AX, ADAMTS18, GZMM, RAG1, SIK1, ADCY3, MRC1, RASAL2, SIGLEC11, TLCD5, PFKFB2, ROBO4, HAVCR2, CYTH4, NKX3-2, HLA-DQA1, AKR1B1, FOSB,
FCGRT, LGALS4, AP1S2, INPP4B, PTX4, SOD2, PPA1, KIF1B, SORCS1, CLCN1, MPO, ASPG, NT5DC2, AR, ACY3, SMARCA1, ARHGEF12, NKD1, DEPP1, SKIL, MARCKS, TOX, H1-2, CDC42BPA, CLSTN2,
REEP5, CSTA, NOTCH2, GXYLT2, WFIKKN1, ZNF784, C1RL, LRRN1, MIF4GD, SNX21, SLC5A10, ZNF107, CYP27A1, DNAJC12, PLXNA1, CD34, RAB42, OPHN1, BNC2, PRR15, ZMYND10, SLC17A9, ITGA1, MS4A6A, ZNF541,
AK4P3, ZBTB46, PRTN3, DCLK2, NLRP12, YIPF2, TSC22D1, MROH6, PRX, NCAM1, CFAP46, CHAT, H2BC8, SYCP2, F2, ANXA2, SEMA4C, ANXA1, ILDR2, SLC9A3, ZNF827, PDE4DIP, ZBTB37, UBASH3B, PTGS1,
LRP3, ACKR3, PSG9, DCHS1, UGT2B10, SLC22A15, LILRA3, IL4I1, TMEM87A, DMXL2, MATCAP2, TGFBI, ZEB1, PXDN, ARHGEF28, EFEMP2, ITPR1, CYP7B1, LMTK3, TSPAN7, FRRS1, OTOF, GLIS3, PPP1R18, LPAR6,
TPPP3, HOXA9, SKIDA1, SLC16A9, KBTBD11, SNAI1, CEACAM7, RAB13, SERTAD1, CD14, ODAD1, PLEKHG3, RAB27B, P2RY1, HDC, ADAP2, CYP1B1, THBS1, TTLL7, CXCL12, PLA2G2C, GPBAR1, FGL2, CYSTM1, PDIA5,
DEXI, OR2L8, SHH, ASCL2, HSPA4L, ARG1, CPED1, SIGLEC10, CD209, LZTS3, CD180, TMEM53, FDX1, CDCP1, FLOT1, ERRFI1, DLGAP1, FAM124B, PAQR5, HCAR2, CD36, CLCF1, RAET1G, COL17A1, ALDH1A1,
DPM3, GOLM1, B4GALT6, BHLHE23, UGT2B28, ABLIM3, MNDA, MMP8, CCL23, ITGAL, GCAT, SELL, SRC, CABLES1, RFX8, HYAL3, SLITRK5, XAF1, CBX4, MPL, LRRC8B, FGD4, RAB20, FBXO10, LGALS2,
LRFN4, LRP4, IL12RB1, AKAP9, KCNE1, MAMDC4, TEKT2, TMEM45A, RASD1, MFSD6, CFD, UTF1, CLIP4, TRPS1, PSG7, OR10H2, VWA1, ASTN1, RBPMS, COCH, DLL4, ANPEP, OLIG1, OLFML2B, CAMKV,
TTYH2, PAM16, LIPA, IGSF10, PLA2G4A, PRR36, IGSF9B, P4HB, SPINK8, LEP, NCALD, CHRNB1, JAG1, SELP, PER1, FOSL1, SMARCD3, BTNL9, FN1, LRMDA, HOXB4, TPSB2, CHGB, PANK1, DTX4,
GABARAPL3, KLHDC8B, TSPYL2, VKORC1, CCN3, CHST15, MUC19, GABRE, PGLYRP1, ZNF711, CLDN10, HLA-DOA, IRF8, VEGFB, PARP14, ANXA2P2, KHDC1L, SLPI, ATP9A, PHYHD1, KIF26A, TET1, SIGLEC24P, TNFSF4, LY75,
HPGDS, CCL24, PCDHGA11, PRRT4, RAET1E, SLC7A5, SHOX2, NKX2-3, ABCB1, CCDC175, HLA-DQB1, CMTM2, OR2L3, RTL8A, CCDC112, OR2L2, TMEM273, ITGB6, CACHD1, ADGRD1, FBN2, TOB1, DAGLA, TOX2, ADAMTS15,
ECHDC2, ARHGAP4, SLCO2A1, DUSP6, TAMALIN, DNMBP, SEC11C, IGF2R, RGS10, NKG7, ZNF486, TP53INP1, SLC38A1, MSLN, SNRPN, MUC6, TCEAL3, CAMP, KRT16, MEFV, SLC26A8, SSR4, TREML1, ME3, MAP2K6,
LIN7A, AHR, LY96, SHROOM4, ATP6V0E2, TCF4, ST6GAL1, CALN1, FICD, CDH26, QPCT, LOXL4, GALNT14, NTNG2, HNRNPLL, LIN7B, CD9, RETN, FGR, CASP5, HAL, TUBB6, KLHL25, MST1L, RHOB,
KCNK5, APOL2, NR5A1, PLPPR3, BTN2A2, VWF, CORO2A, AGRN, PFKFB3, MVB12B, ST3GAL4, TTC12, ANGPT2, DTNA, TIMD4, MX1, PDE4D, IRAK2, CACNA1A, HLA-DQA2, CLEC7A, KCNJ11, PNCK, MAS1, PECAM1,
P2RX6, PIEZO2, SCHIP1, EPHB2, HOMER3, TPBG, RHBDL1, COLGALT2, PTGR1, MYCN, MYL11, B3GNT8, ANGPTL4, VEGFA, SEMA3G, KRT17, AGAP1, NTRK3, PDLIM5, LGALS9B, CDC14C, CUEDC1, KLHL6, SNURF, GCSAM,
SLITRK4, APBB2, DBNDD1, GRN, MAGI2, VASN, GPAT3, SLC24A3, HTR7, PANX1, EFNA1, OR9A4, F2RL1, FGF13, SCART1, ACVRL1, ULK2, LCN2, SPEG, MRC2, CCNA1, IDUA, TNFRSF11A, THBS4, PAK1,
GPX3, TLR7, PURG, GUCY1B1, ULBP2, GAREM1, SLC38A3, SLC35G2, PDE3A, PRDM16, SHD, PRSS12, SYTL4, BIK, AGR2, CD74, LPL, LAMC3, TNS3, MDFIC, BEX2, BCL2A1, PCDHB14, ALG5, MANF,
ADRB1, NUDT11, IL1B, KIAA1217, PC, CITED4, GIMAP8, UGT2B15, BRINP2, RAET1L, BEND6, HOXB7, DERL3, HSPA2, C1QA, ARHGAP22, H3C2, AKAP7, ANGPT1, TP63, ADCY6, TCEAL5, FGFR1, HOXA1, TNFRSF19,
OPRD1, METRN, NDRG1, CDKL5, SETD7, CCR2, PCOLCE, ROBO3, GADD45G, NFAM1, CNNM1, ASS1, AKR1C4, CCDC106, CDKN2A, CRACR2B, CCNJL, SIMC1, ROGDI, ABCC3, HOMER2, MN1, SDC4, RNH1, RGMA,
CLNK, AIG1, VAT1, FRMD3, HLA-DRB3, CD3D, FLNB, KLHL33, METRNL, DDIT3, GPA33, CTSG, AQP3, IFNG, APOL1, PCDHGB2, RASL12, TNNI2, NDFIP1, ZNF679, SLC7A8, ZFYVE9, ADPRHL1, SIDT1, DYNLT5,
GSG1L, LRRK2, SERINC5, ROPN1L, UBE2S, ZNF521, CAVIN2, PLXDC2, LLGL2, SPRY2, GPR173, PHACTR1, IGLL1, SERPINB8, ALOX15B, L3MBTL4, HSD3B7, UCHL1, ABCC4, HORMAD1, GASK1B, H3C13, UNCX, SLC9A9, GLUL,
BASP1, BPI, PTP4A3, IRS2, ITGAX, PRRG1, KIRREL1, STEAP4, ANO6, GFRA3, MEIS1, STAB1, SLC9A7, MCAM, TLR8, GPT2, KRT18, COL14A1, SLIT1, NUDT10, RSPH1, MAP7, MMP7, SPATC1, JDP2,
VCAN, MX2, NKX3-1, LPIN1, CD300C, PHGDH, WDR86, KCNMB1, ELL3, ADAMDEC1, SERPINI2, CCR3, SOX4, TIPE3, ZNF853, LPAR1, CYTL1, HRH4, PVR, POMC, RNF145, MGMT, SH3BGRL2, FOXC1, TP73,
LY86, SMC5, GBP1, NDUFB9, CBL, CPXM1, ATP8A1, S1PR3, CILP2, AKR1C3, PODXL2, HDHD5, GLMP, HOXB2, SPAG4, CHST13, SPPL2B, HOXA3, CD320, LOX, MYCLP1, ADCY2, FZD6, KIF3C, HBEGF,
AREG, ASIC1, RASSF8, SHROOM1, CNKSR3, ST18, S100A10, AFAP1L2, ANKRD35, PRKAR2B, FGD6, RHOBTB1, XBP1, ENPP4, LGALS9C, DGCR6, TNFSF15, GRAP, REEP6, CACNB1, ZNF729, DNMT3B, GASK1A, ELOVL6, ITGA9,
NLRC4, MXRA7, CHST7, SIGLEC16, SLC4A7, MS4A6E, SFRP1, LRFN3, SEPTIN5, ANKFY1, PLXNA3, GTF2IRD1, LRRC38, HOXA7, FBXL6, CCDC136, PACSIN1, IL31RA, FPR3, MARCO, RTL8B, SLC25A42, PRSS57, H1-0, ACSS3,
NRXN3, FZD2, SGMS2, VASH1, PCNX2, KITLG, RAB3C, RNF144B, F2RL3, DNM3, CDH24, THBD, APOL3, DLL1, NAALADL1, OAS2, SLC8A1, P2RY13, CARNS1, TAF13, NFE2L3, EVPL, IL1RN, GATM, MAD2L2,
CD300E, ZNF667, TMEM176B, JPH4, DNAJB1, TNF, ULBP1, SLC52A3, XYLB, CLEC4E, PSG8, CNIH3, IL33R, CALR, ADAMTS2, SDK1, ALPL, PTGER1, PDPN, CD200, MARS2, LCA5, SERPING1, LGR4, ANO5,
MAGI3, GFRA2, LTF, PPFIA4, MAMDC2, SPAG6, COL2A1, SHTN1, SLFN13, PALM, IGFBP4, BAIAP2, SLC27A3, MTA3, CHD7, PDZD2, LAMP5, P4HA2, WT1, SESTD1, H2BC10, ID1, F10, AMOT, GPR85,
PLD4, SLC15A3, CD300LB, FOLR3, CNST, PLEKHG6, BCAT1, CXCL2, MLC1, CROCC2, SLC35H1, ST3GAL6, PKIB, CD300A, LYN, LGALS9, GALNT3, GFI1, TLR6, SRSF8, LONRF3, KCNJ15, SPECC1, ZBED3, CEBPA,
CNKSR2, IFI44L, PRODH, ZNF880, PYHIN1, PLOD3, GRAMD1B, PRKN, HSPA1B, HSPA1A, SPNS2, HDAC9, GABARAPL1, MRAS, C1QB, FGD2, KCTD12, ULBP3, PARVB, ACTN1, LILRB5, CSF3R, CCR5, FAM43A, DUSP15,
KLHL17, MPZ, HTR3B, RPH3A, MRGPRE, MST1, TSHZ3, EMID1, HLA-DMA, VWA5A, STXBP1, ZBTB7C, ABCA3, OR10H1, SOCS2, LMAN2, SERTM2, LDLRAD3, TEX15, SMIM10L1, SHANK1, VDR, TUBB1, CCSER1, CRISP3,
IGFLR1, COL9A3, TUBB4A, PLEKHF1, MICALL2, CRACD, EPB41L2, SLC26A9, RTL8C, MACROH2A2, ASNS, CHRDL1, NDRG2, RAB32, CLCN5, BEGAIN, ZNF722, TGFA, DLC1, SKAP2, CDC14B, MFAP4, OLR1, MPEG1, MMP9,
FER1L6, RASD2, TRIM9, ENDOD1, FMNL2, CYP2E1, DLG5, CYP2C18, SIX4, TENT5B, HLA-DRA, CALCRL, IL1R1, MCRIP1, PDE7B, CXCL16, DKK2, ATP12A, GPR153, ADAMTS1, PF4V1, NCF1, IL17RC, CLEC10A, SLC28A3,
CA13, PPP1R27, DLL3, TNFRSF1B, CITED2, CCDC62, PCDHB13, NCF1B, GNAI1, SDF2L1, TRMT9B, CDH23, HYOU1, NDST2, UGT2B11, ZNF91, KCNE5, CEACAM5, ST8SIA6, ZHX3, NNMT, MGST1, SAMHD1, SAP30, KIF17,
RGS9BP, ZNF385B, LAPTM4B, HOXA4, SACK1G, TCEA3, AADAT, ETV2, ZNF735, CEACAM21, COL4A2, ORAI1, TREM1, SLC52A1, NANOS1, MS4A4E, EGR1, ARMH1, ZNF608, RASGEF1B, PTGIR, HLA-DRB1, NOTCH3, MYRIP, HTATIP2,
GPC6, CRISPLD2, DMD, DNAJB9, H1-3, CARMIL1, PLCL2, DHTKD1, UPB1, JAM3, ACSM1, LIPC, NETO2, PF4, ELOVL7, LOXL1, PXK, NOCT, GUCY1A1, DHRS9, ATP8A2, TM6SF1, SCIMP, CEBPE, LILRA6,
CHRNA10, SCRN1, ABCC6, PLXNB1, FGFRL1, PHLDB3, SERPINB9, LILRB2, AJAP1, MNAT1, HGF, ABO, LILRB1, GRIP1, ADAMTS6, PDE3B, H2BC21, CAMK1D, MPP2, PROM1, STYK1, RPGR, GBP3, KHDC1, S100A11,
CLEC5A, TESPA1, ZNF99, ITM2C, ATF4, AMOTL1, TPSAB1, CHD5, SEPTIN11, KCTD7, F3, DOCK1, TTLL6, SMCO4, UGT2B17, FBN1, DDAH1, JUN, SOCS1, PCBP4, NIPAL4, ENG, DSC2, CPM, AFF3,
PAPLN, ETS2, BAMBI, KIRREL3, SLC29A4, WDFY3, AZGP1, OR10H5, ALCAM, GOLGA4, SLC37A1, CST3, CLEC4A, CLIC3, TCN2, SLC1A4, SLC13A5, THSD7A, PTCRA, ABCA5, CERCAM, HLA-DQB2, DHRS7, TRPM4, LRP6,
FGFR3, CX3CR1, MYO10, PTPRN2, TM4SF1, IGFBP7, HRH2, HOXA11, FBLN5, TTC24, IFI27, NAP1L2, P2RX7, ADGRL3, MYF6, HFE, DNTT, LDLRAD2, FCGR3B, MYLK, CD24, POU2F2, H2BC5, MPZL2, KYNU,
XIRP2, EPS8, JAML, ARMCX1, AHNAK2, PTPN13, COL23A1, CDK2AP2, DNAJC5B, OLFM4, RGS16, CDK18, INAFM1, P3H3, CUX2, CTTNBP2NL, ANXA8L1, PHKA1, MMP2, BAALC, AMER1, RTN4R, PRSS3P2, SORT1, DPYD,
CAPG, CD248, CXCL3, S100B, RAB39B, DAPK2, CEACAM19, RIPOR2, PGF, PEAR1, CAV2, EREG, SPOCK1, TBC1D24, FCGR3A, M1AP, AK4, MT2A, CTSF, CA4, EPHX1, C4BPA, MYRF, TAFA5, SIGLECL1,
CYP4F12, HOXB6, IGFBP2, ITGB3, MEF2C, DDIT4L, GRK1, EPSTI1, MMP15, ADGRG6, OAS3, SH3TC2, HCAR3, SLC49A3, CDKN1C, CMTM5, HLX, NEXN, LTK, NHERF2, FAM81A, ATN1, ALDH1A3, MMP19, CHRNE,
ODAD2, PRKDC, OSCAR, ALS2CL, CD96, MYBPH, B4GALT2, MS4A4A, PGBD5, GADD45B, CD163, FNDC3B, CAMKK1, CATSPER1, PHLDA1, QPCTL, ABTB3, ANO7, ECE1, PSG3, STAP1, RIN1, MEGF10, MYO18B, ALKBH7,
CCL15, GJC1, SEMA4A, HTRA3, CETN2, CLEC2L, WWC2, NR4A3, PDZRN3, HPGD, PCDHGB7, HOXA10, TIFAB, PPARG, ACVR2B, CRACDL, H3C14, ACOT9, NDST3, KCTD17, LHFPL6, AJM1, KRABD3, AKR1C2, IL2RG,
PLBD1, ADM2, SPATA18, DPYSL3, OSM, DNAJB11, SPINT1, DENND10, NMB, NETO1, MARCHF1, BTN2A3P, TLCD3B, DPY19L2, ANXA8, SERPINB6, CACNB4, RXFP1, AOC1, UGT2B4, HLA-DRB4, CPNE8, POSTN, SLC52A2, BMAL2,
TMEM255B, CLEC11A, PCSK4, TMEM216, ITM2A, POU4F1, KALRN, MREG, MTURN, ARHGAP33, PRLR, ALOX5AP, CEACAM6, PLXNB2, MID2, TMTC2, SIX3, MOB3B, HTRA4, CD177, UGT3A1, PPP1R9A, LIPN, TTYH3, TTC9,
SLC44A3, CXCL1, GIMAP6, IER5L, IL2RA, PLIN2, CHI3L1, CLEC4D, FOS, RFLNA, SHISA2, NRIP1, ATP2C2, PDGFA, STARD13, PAM, CSRP2, ADM, COL4A5, BEND4, MEIS2, COMT, MNMIP1, STAR, CTSS,
TMEM121B, DEPTOR, PSG4, CPA6, PTCH1, UGT3A2, MTLN, ARHGAP21, NR4A2, SEZ6L, CLU, WNT1, NME8, IER3, PABPN1L, RBPMS2, TCF15, LRP1, TRIM36, CHRM5, IGDCC4, ITGA2, ABCB11, GRID1, PTGDS,
TUBB3, EMILIN2, IGF2BP2, TFPI, SEMA6B, SLC37A2, GRAPL, HOXB9, SERPINB10, LYST, CCDC9B, PCDHGB8P, PHF13, CYP4F2, HSP90B2P, TRERF1, ANXA3, NECTIN1, CERS4, PSTPIP1, MTARC2, H3C15, TBX1, LAX1, LAMC1,
EBF3, ATP10A, CEACAM1, EPGN, ARHGAP10, PCDHGA6, NXNL2, MMP28, PSD3, TSKS, ZMIZ1, EDN3, GPI, LSP1, HLA-DRB5, WNT11, PPBP, PRSS1, CD109, SLC4A3, MSRB1, SCML2, TBXA2R, PRG3, KLHL21,
MMRN1, OR2L13, FERMT1, LGALS12, GPM6B, HSPA5, KIF13B, BTN2A1, SLC39A11, CDC42EP4, MS4A3, GRIK3, RBFOX3, HIP1, ANXA4, GBP2, TARM1, P2RY12, PSG6, DOC2B, NECTIN2, TXNDC5, TNFRSF18, FKBP10, CFAP74,
TIMP1, ARID5B, PLCB4, MTARC1, PHACTR3, DHCR7, HMCN1, DISP2, CD276, MPV17L, DNASE2, TUSC1, HK3, MS4A2, TMC4, TMEM52B, COL8A2, ANKRD13D, MED12L, EPOP, PDLIM1, PDIA4, TGM5, EHD3, PLAAT5,
AVPR2, CD86, FAM114A1, WLS, ELANE, DLX2, LRRK1, MAFB, CNTN1, SLC25A10, GMPPB, UAP1, RTP4, IFIT1, PRSS2, ATXN1, SIGLEC1, TDRD5, SMAD7, KIAA0513, HTR1F, ZNF697, RAB5B, IL15RA, PLCB2,
GLT1D1, GJB2, SLC2A10, H2BC4, PDIA3, BLNK, INHBA, CHRNA6, ADGRE1, VNN1, AUTS2, SBF2, AKAP12, TDRD9, LRRC61, ADRB2, SELENOS, TLR3, EPX, PPIB, MYO1E, PCSK6, FMO5, UGT2B7, MSR1,
DOC2A, MEGF6, CRISPLD1, UST, NUCB2, AKR1C1, LAMB2, EPCAM, MTCL1, SLC16A2, STON2, SRD5A1, AIF1L, MYOF, ORM1, LY75-CD302, HOXB8, HOXA5, EFNB3, EXOC3L2, ZFYVE28, RAC3, IRX1, H2AC4, CTSW,
OR2L5, PTK2, SRGN, LILRA5, LILRA4, ARHGAP6, MYL9, CDON, PRSS3, APBB1IP, AVPR1A, IGLON5, STYXL2, DPY19L2P1, RILPL1, PBX4, LAMA3, NRP2, UBTD1, CD151, HES6, GIPC3, ARHGAP5, CLDN12, IFIT1B,
ADAM28, ARAP3, EGF, NOP2, CRYGD, SLC22A4, MYCL, S100A8, MTMR11, CDH9, NDFIP2, DEFB1, MYDGF, EPB41L3, NAV3, HERPUD1, CPA3, PGM1, DGCR6L, OSBPL5, IGLL5, CYP2C19, CCDC107, ZNF385A, IRX3,
PPP1R13B, CASP4, CDH15, PLA2G4C, ENPP3, FHL1, IRF5, CORO2B, AVPR1B, CTH, HCST, IKZF2, CD300LF, PRAM1, HNMT, DLK1, COL24A1, FSTL1, DENND6B, ZNF385C, APOL4, ADD3, SLFN11, LTC4S, RHOBTB2,
BMP3, NOG, PLAAT3, SAG, RAB37, CXCL10, IL17RE, SERPINA1, RBM47, RND1, AQP9, TNFRSF12A, RAB43, ARMC5, AZI2, ARL4D, MME, OGDHL, DENND10P1, P2RY14, NECAB1, HMGN5, SSTR2, NCF1C, HOXA6,
FRMD6, CST7, KIAA0040, AMIGO1, SV2A, COL25A1, OBSL1, RAB44, IVNS1ABP, GNA11, NUP210, CYP2C9, TMEM176A, FANCF, CLMN, BCL2L10, PYCR1, PARD6G, DRC4, ATP23, SCN2A, BMP4, ID2, CCL28, ZNF438,
SPRED1, ARHGEF10L, PLAUR, PLEKHA6, TSPOAP1, TUBA4A, CDK14, PTPN22, IL17RA, EBF4, TRIB3, KCNMB4, PAPSS2, ABCA6, PCBP3, S100A9, RGCC, STOX2, H2BC7, PTGER3, DHCR24, RETREG1, GARNL3, ACP3, C1QC,
GABRD, SERPINE1, FSCN1, SDC3, PBX3, SLC8A3, PCDHB8, TNFRSF25

Study: PMC9894241
